# central layers of TG

Organism: Mus musculus
Source: Enrichr library Allen Brain Atlas
Set type: genes expressed above or below the brain average in a brain structure
Resource: http://www.brain-map.org/

Up-regulated or higher (301):
Aass, Adgrd1, Adh4, Adra2b, Aldh1l1, Amhr2, Anxa10, Arid1b, Atf7ip2, Atm, Bcl10, Bend6, Bnc2, Btn2a2, C11ORF88, C19ORF18, C19ORF67, C1ORF106, C1qb, C2cd4c, C7ORF25, Ca14, Cachd1, Card11, CCDC169-SOHLH2,
Ccdc17, Ccdc82, Ccl25, Ccr2, Cd300c, Cdh19, Cdh24, Cep57l1, Cfh, Ciita, Clec4a2, Clic6, Clp1, Cnmd, Col11a1, Col15a1, Col16a1, Col1a1, Col4a6, Commd9, Cop1, Csf2ra, Csrp1, Ctps1, Cxcl5,
CXORF66, Cxxc4, Cygb, CYP4F22, Cyp7b1, Cysltr2, Ddr2, Dgka, Dip2c, Dnaaf19, Dnajc5g, Dpp4, Dpy19l2, Dsg4, DUSP13, Dydc1, Efhc1, Eif4ebp2, Ephx3, Esrrb, Fam149a, Fam151b, Fam72a, Fcgrt, Fcrl1,
Ffar3, Fxyd3, Fzd1, Gabrr1, Gabrr2, Gc, Ghrh, Ghrl, Gjb6, Glis3, Gpc4, Gpr132, Gpr160, Gpr161, Gprc5a, Heca, Hoxa9, Hs1bp3, Icam1, Igbp1, Igfals, Igsf3, Igsf6, Il10, Il13ra2,
Il33, Insc, Invs, Irag1, Itga11, Itgal, Izumo1, Jag1, Kbtbd4, Kcnd1, Kcnh8, Kif6, Klf2, Klrg2, Krt5, Krt81, Lamc3, Lct, Lef1, Lgals4, Llgl1, Lmtk3, Lpxn, Lrrc69, Lypd6b,
Mab21l1, Mageb5, Mak16, Marchf1, Mbnl1, Mcm6, Mettl15, Mfsd1, Minpp1, Mmp13, Mmp27, Mmp28, Morn2, Mpl, Mrc1, Ms4a3, Mthfd1, Muc20, Mustn1, Myl9, Myo15a, Myom2, Naglu, Nbas, Neurod4,
Neurog1, Nfkb2, Nfkbib, Nid1, Nkiras2, Nlrc5, Noto, Nova1, Nrk, Nrn1l, Nsun7, Ntng2, Nudt13, Ocm, Oplah, Or10c1, OR13C8, Or14j1, Id3, Or4n5, Or6n1, Or9a2, Otx2, Ovch2, P4hb,
Pabir2, Papln, Pax3, Pcdh18, Pde6b, Pde6c, Pds5a, Pfn4, Pias2, Pigl, Pikfyve, Pirb, Pitx2, Pkhd1, Pkib, Plb1, Plcl1, Polg2, Pou4f1, Ppara, Ppp1r27, Ppp3r2, Prdm5, Prox1, Prss41,
Prss45, Psd4, Psmb10, Ptgds, Ptges3l, Rab11a, Rag2, Ramp1, Rasip1, Rasl10a, Rbpms, REG1B, Retsat, Rfx6, Rhbg, Rnase11, Rnase9, Rnf111, Rnf141, Rpl27, Rptn, Rras2, Rrp15, Scrt2, Selenbp1,
Sema6a, Sla2, Slc10a6, Slc13a2, Slc25a29, Slc25a43, Slc2a2, Slc4a1ap, Slc5a12, Slc6a13, Slc6a18, Slc6a20b, Slc7a11, Slco4c1, SLFN12L, Sox14, Sp1, Spata25, Spink1, Spint4, Spopl, Srd5a2, Srek1, St18, Syde1,
Tanc1, TAS2R16, Tbc1d21, Tbx22, Tcf12, Tcf7l2, Tdo2, Tdrd5, Tfap2b, Tlcd2, Tmbim4, Tmem129, Tmem200a, Tmem220, Tmprss3, Traf4, Trim28, Trim55, Trpv2, Tssk4, Tst, Ttll10, Ttpa, Ubqln2, Ubqlnl,
Unc45b, Usp4, Usp44, Vamp1, Vamp5, VN1R4, Vtn, Vwf, Wdr73, Wfdc8, Wipi1, Wwtr1, Zdhhc12, Zfp37, Zfp467, Zfp689, Zfpm2, Zkscan17, ZNF205, ZNF226, ZNF384, ZNF558, ZNF606, ZNF726, ZNF799,
Zscan5b

Down-regulated or lower (300):
Ascc2, Paics, Zfp148, Dnaja4, Fbp2, Gask1a, Abhd2, Mylk3, Zxdc, Tbxas1, Zfp750, Grin3b, Srbd1, Plbd1, Pcmtd1, Dcaf10, Ift52, Odf2l, Vpreb3, Cfap68, Leo1, Mgat2, MS4A6A, Otol1, Ssh2,
Nxph4, Klhl15, Zbp1, Plcb3, Cdc34, Nol3, Ybx1, Fbf1, Pex5, Rnf167, Ntsr1, Deup1, Smtnl2, Ipo13, Rpn1, Rps19, Sall3, Tbck, Ube2a, Fam124a, Cxcl16, Bub1, Adh7, Ears2, Pak6,
Arf6, Tmem53, Rnpepl1, Rps12, Slc41a3, Cdca7, Pafah2, Rab3b, Myoz1, Csnk2b, Ube2f, Ptgr1, Krtcap2, Hivep3, Dnajb4, Adm, Dera, Gls, Lig1, Emcn, Peli3, Cpne2, Yap1, Wnt4, F2,
Cfap263, Fgl1, Fbxo8, Ntn1, Smg5, Stn1, Fdft1, Rhebl1, Adi1, Cd8b1, Fgf6, Aspn, Acads, Nfil3, Mylpf, Tmlhe, Stk4, Slc26a8, SULT1C3, Rnf222, Vps72, Rgs11, Rnf115, Pnpla2, Cyb5b,
Jmjd8, Crybb1, Mep1a, Nfu1, Clptm1l, Slc67a2, Ptgr2, C19ORF47, Btla, Rfc3, Acot8, Ttll12, Mlxipl, Nuf2, Creb3l3, Fgd2, Eps8l3, Mrps23, Arhgdia, Tm6sf1, Ppm1d, Mlana, Hmx3, ZNF623, C1ORF85,
Dapk2, Trim24, Rcc1l, Arf3, Sec63, Tnfrsf8, Slc33a1, Armc8, Cd320, Tgfbr1, Ufsp1, Ddah2, Bag2, B3gnt8, P2rx3, P4ha2, Cdyl2, Vat1, D2hgdh, Psen1, Socs6, Marco, Pigm, Epx, Ccdc83,
Rassf7, Fstl4, C1ORF68, Larp1, Vwa5a, Abcb4, Nsmce1, Cep120, Rab22a, Rpp21, Lmo7, C20ORF194, Pip, Nipsnap3a, Ncapg, Ndst1, Sell, Rnps1, Lmx1b, Gtf2h2, Mepe, Col4a2, Tipin, Srpx, Trpc7,
Sh3bp5l, Ctdspl, Akr1b1, Spata20, Nuak1, Bcorl1, Dhrs11, Bid, Aimp2, Arl4a, Glce, Trappc5, Krt28, Homer2, Nab2, Ormdl3, Fabp5, TAS2R7, Ubxn6, Gpr45, Bahcc1, Kcne2, Snx8, Apoc2, ZNF208,
Osgin1, Il2rb, Serpina11, Srsf11, Tm2d2, Txn1, Sync, Kif12, Syt4, C1ORF35, Cep152, Ablim3, C10ORF11, Zdhhc4, Spata7, Ikzf3, Ccl22, Me2, Abcd4, Arg1, Fam120a, C5ORF63, Efna5, Akap3, Cry2,
Slc5a7, C17ORF70, Pag1, Galnt4, Tox3, Retreg1, Zfp3, Actn4, Bcl7c, Plxna2, Dnajc16, Inhba, Dynlt4, Parn, Gsta3, Ensa, Trmt6, Golga4, Mpp4, Tbl1x, Crp, Mypn, Dscam, Ap3s2, Cables1,
Dhcr7, Tlr8, Ppox, Etaa1, C12ORF60, Zdhhc13, ISY1-RAB43, Tmem237, Mesd, Zbtb22, Atf3, Rala, Mrpl32, C17ORF80, Pnrc2, Ankmy2, Apof, Map3k11, Kcnv2, Sema3e, Muc13, Enox2, Brd3, Gtf3c5, Sbsn,
Hrh4, Crh, Coq8b, Tlx2, Dcbld1, Sema3a, Gemin4, Snrnp27, Cacng4, Alppl2, Nucb2, C16ORF92, Gcc2, Lrrc8a, Tmem9b, Cblc, Terf1, Uck2, Cnr2, Ccdc137, Uso1, Mcrs1, Dlx1, Spryd4, Mrps12
